Relations of Homo sapiens CHD2 in MSigDB transcription factor motif sets, through Pathway Commons

CHD2 has its expression controlled by ALX1; AR; ATF4; ATP12A; CDC5L; CEBPA; CEBPB; CEBPD; CREB1; CRX; CUX1; ELF2; ESR1; ESRRA; ETS1; ETS2; ETV7; FOXA1; FOXF2; FOXJ2; FOXO1; FOXO3; FOXO4; GATA1; HLF.
CHD2 has its expression controlled by HNF1A; HSF1; LEF1; MAF; MAZ; MECOM; MEF2A; MEIS1; NFE2L1; NR1H4; NR6A1; ONECUT1; PAX2; PAX4; PBX1; PITX2; POU1F1; POU2F1; POU3F2; POU6F1; PPARA; PTF1A; RORA; SF1; SMAD3.
CHD2 has its expression controlled by SP3; SPI1; SREBF1; SRF; STAT5A; TCF3; TCF4; TRAF4; VDR; VSX1; YY1; ZNF384.